# Henoch-Schoenlein Purpura

Organism: Homo sapiens
Source: DisGeNET, all sources
Class: Disease or Syndrome

Score 0.3 or more (2):
- C3 (complement C3)
- PLAU (plasminogen activator, urokinase)

Score 0.1 to 0.3 (9):
HLA-DRB1, KIF5A, MEFV, SPAST, SPG7, HSP90B2P, ATL1, REEP1, SPG11

Score below 0.1, mostly text-mined (187):
CYP7B1 ZFYVE26 IGHA1 IGAN1 CYP2U1 NIPA1 ACE HSPD1 CXCL8 CAPN1 CRP IL10 WASHC5 SPART DDHD2 DDHD1 KIF1A IL6 PLP1 REN CCL2 TNF TFG ERLIN2 BSCL2
FA2H AGT HLA-B HSP90AA1 IL17A MIF NOS3 PTHLH ALDH18A1 SOD1 VCP VEGFA MAD2L1BP KIF1B PRDX5 HAVCR1 PDXP GBA2 CD28 CTLA4 DNM2 IGFALS IL1B ITPR1 L1CAM
PAX2 CCL5 SLC2A1 TLR4 ARHGEF5 PLA2G6 TIMELESS SLC33A1 AP5Z1 DNM1L KIF1C ARL6IP1 BICD2 ATP13A2 PTPN22 UBAP1 IFT122 SPG16 SFXN1 CPT1C RBM45 ASIC2 PARP1 AGTR1 ALB
ATP1A1 BCL2 BCL6 CXCR5 C5AR1 CFTR COL4A5 CRMP1 CSK DNMT1 EPHB2 ESR1 F2 FAT2 FCGRT FXN B4GALNT1 GATA3 GPT GRM1 HLA-A HMGB1 HSPA1A HSPA1B HSPA2
HSPA4 DNAJB1 ICAM1 IFNG IL1A IL1RN IL6R IL6ST IL18 CXCL10 ITGB2 KCNA2 KIF5B KIF5C KRT10 MBL2 MGAT5 ATXN3 MMP3 MMP9 MTHFR MT-TT NEFL GNE NOS2
PF4 PON1 MAPK1 MAPK3 RNF6 ATXN2 CXCL5 CX3CL1 SLC1A2 SPTAN1 TIMP4 TLR2 TP53 SCGB1A1 UTRN XRCC1 DENR DLEU2 AP4M1 ASIC3 SEC24D TECPR2 ABCB6 IL18BP LRPPRC
TUBB4A FARS2 AP4B1 PNPLA6 AFG3L2 CIC KIF13B TARDBP DAPK2 PLD3 POU2F3 NAAA ICOS IL22 HSPA14 REEP2 ATAD3A MMP26 C1GALT1 SCYL1 ALS2 CXCL16 IL21 UBA5 RNF170
PITPNM3 DPY30 HAVCR2 IL17F ZFYVE27 HT DNAJB1P1 C9orf72 MIR33A SPG27 WG SPG36

UMLS: C0034152
